Organism: Drosophila melanogaster
Source: TFLink, small- and large-scale evidence

Targets (93):
- Adck1 (aarF domain containing kinase 1)
- Art3 (Arginine methyltransferase 3)
- ave (aveugle)
- betaggt-I (beta subunit of type I geranylgeranyl transferase)
- brk (brinker)
- CG10602 (uncharacterized protein)
- CG10747 (uncharacterized protein)
- CG1607 (uncharacterized protein)
- CG17075 (uncharacterized protein)
- CG17778 (uncharacterized protein)
- CG1792 (uncharacterized protein)
- CG18428 (uncharacterized protein)
- CG18428-RA
- CG18549 (uncharacterized protein)
- CG1888 (uncharacterized protein)
- CG32022 (uncharacterized protein)
- CG32808 (uncharacterized protein)
- CG32808-RA
- CG32982 (uncharacterized protein)
- CG34126 (uncharacterized protein)
- CG34126-RB
- CG3437 (uncharacterized protein)
- CG3552 (uncharacterized protein)
- CG5558
- CG5611 (uncharacterized protein)
- CG6511 (uncharacterized protein)
- CG7071 (uncharacterized protein)
- CG7379 (uncharacterized protein)
- CG7656 (uncharacterized protein)
- CG8079 (uncharacterized protein)
- CG8389 (uncharacterized protein)
- CG8892 (uncharacterized protein)
- CHMP2B (Charged multivesicular body protein 2b)
- CIA30 (Complex I intermediate-associated protein, 30 kDa)
- Cyp6u1 (Cytochrome P450 6u1)
- E23 (Early gene at 23)
- eIF2Bbeta (eukaryotic translation initiation factor 2B subunit beta)
- eIF4EHP (eukaryotic translation initiation factor 4E homologous protein)
- EMC6 (ER membrane protein complex subunit 6)
- Ent2 (Equilibrative nucleoside transporter 2)
- eve (even skipped)
- for (foraging)
- Fum1 (Fumarase 1)
- Fur1 (Furin 1)
- gb (genderblind)
- Gprk2 (G protein-coupled receptor kinase 2)
- HmgZ (HMG protein Z)
- Hr96 (Hormone receptor-like in 96)
- Hs2st (Heparan sulfate 2-O-sulfotransferase)
- JMJD6 (Jumonji domain containing 6)
- l(2)gd1 (lethal (2) giant discs 1)
- Lk6 (Lk6 kinase)
- MFS10 (Major Facilitator Superfamily Transporter 10)
- MFS18 (Major Facilitator Superfamily Transporter 18)
- moody (moody)
- mRpL24 (mitochondrial ribosomal protein L24)
- mRpL41 (mitochondrial ribosomal protein L41)
- mRpS10 (mitochondrial ribosomal protein S10)
- Mtl (Mig-2-like)
- Muted (muted)
- ND-ASHI (NADH dehydrogenase (ubiquinone) ASHI subunit)
- Nelf-E (Negative elongation factor E)
- Nsun5 (Nop2/Sun-like domain containing protein 5)
- nullo (nullo)
- Nup37 (Nucleoporin 37kD)
- par-6 (par-6)
- pck (pickel)
- pck-RC
- PNPase (Polynucleotide phosphorylase)
- px (plexus)
- px-RC
- Pyroxd1 (Pyridine nucleotide-disulfide oxidoreductase domain 1)
- RanGAP (Ran GTPase activating protein)
- Reps (RALBP1 associated Eps domain containing)
- RhoGAP71E (Rho GTPase activating protein at 71E)
- Rme-8 (Receptor mediated endocytosis 8)
- Rme-8-RA
- RpL14 (Ribosomal protein L14)
- Rpn6 (Regulatory particle non-ATPase 6)
- RpS27 (Ribosomal protein S27)
- sc (scute)
- Sema1b (Semaphorin 1b)
- sog (short gastrulation)
- Tcs5 (Threonyl-carbamoyl synthesis 5)
- Trmt6 (tRNA methyltransferase 6 non-catalytic subunit)
- Trp1 (Translocation protein 1)
- Trp1-RB
- Ufc1 (Ubiquitin-fold modifier conjugating enzyme 1)
- Ufsp1 (UFM1 specific peptidase 1)
- Ugalt (UDP-galactose transporter)
- Vps33B (Vacuolar protein sorting 33B)
- zen (zerknullt)
- zf30C (zinc finger protein 30C)

Transcription factor: zld (zelda)
